Organism: Rattus norvegicus
Source: Gene Ontology annotations
Aspect: biological process
Evidence codes: IEA electronic annotation; ISO sequence orthology; ISS sequence or structural similarity

Genes annotated directly (1):
- Usp16 (ubiquitin specific peptidase 16): involved in, ISS; IEA; ISO

GO term: positive regulation of ribosome biogenesis
Any process that increases the rate, frequency or extent of ribosome biogenesis. Ribosome biogenesis is the cellular process that results in the biosynthesis of constituent macromolecules, assembly, and arrangement of constituent parts of ribosome subunits.
Identifier: GO:0090070
Parent terms: is a positive regulation of cellular component biogenesis; is a regulation of ribosome biogenesis
Regulates: positively regulates ribosome biogenesis
